Organism: Arabidopsis thaliana
Source: Gene Ontology annotations
Aspect: biological process
Further genes annotated only to more specific terms: 567
Evidence codes: IMP mutant phenotype

Genes annotated directly (1):
- GSO1 (Leucine-rich repeat transmembrane protein kinase): involved in, IMP PMID:25233277

GO term: establishment of protein localization
The directed movement of a protein to a specific location.
Identifier: GO:0045184
Synonyms: establishment of protein localisation; protein positioning; protein recruitment
Parent terms: is a establishment of localization
Child terms with annotated genes: protein targeting (141); protein transport (481); establishment of protein localization to extracellular region (8); establishment of protein localization to organelle (258); establishment of protein localization to membrane (114)
